Organism: Gallus gallus
Source: Gene Ontology annotations
Aspect: molecular function
Evidence codes: IEA electronic annotation

Genes annotated directly (1):
- CBS (cystathionine beta-synthase): enables, IEA

GO term: nitric oxide binding
Binding to nitric oxide (NO).
Identifier: GO:0070026
Synonyms: nitrogen monoxide binding; nitrosyl binding; NO binding
Parent terms: is a small molecule binding
